Glaucoma
Homo sapiens, Enrichr library PhenGenI Association 2021

Set type: genes mapped to variants associated with a trait
Resource: https://www.ncbi.nlm.nih.gov/gap/phegeni

Genes (22):
- ELP4 (elongator acetyltransferase complex subunit 4)
- SRBD1 (S1 RNA binding domain 1)
- COL11A1 (collagen type XI alpha 1 chain)
- ST18 (ST18 C2H2C-type zinc finger transcription factor)
- DNAJC24 (DnaJ heat shock protein family (Hsp40) member C24)
- TXNRD2 (thioredoxin reductase 2)
- PLEKHA7 (pleckstrin homology domain containing A7)
- IMMP1L (inner mitochondrial membrane peptidase subunit 1)
- FTLP17 (ferritin light chain pseudogene 17)
- CDKN2B-AS1 (CDKN2B and CDKN2A antisense cis and trans regulatory RNA 1)
- DERA (deoxyribose-phosphate aldolase)
- RPSAP40 (ribosomal protein SA pseudogene 40)
- UST (uronyl 2-sulfotransferase)
- HMGB1P20 (high mobility group box 1 pseudogene 20)
- ELOVL5 (ELOVL fatty acid elongase 5)
- TMCO1 (transmembrane and coiled-coil domains 1)
- LIM2 (lens intrinsic membrane protein 2)
- PCMTD1 (protein-L-isoaspartate (D-aspartate) O-methyltransferase domain containing 1)
- RBFOX1 (RNA binding fox-1 homolog 1)
- RPL21P27 (ribosomal protein L21 pseudogene 27)
- CDK4P1 (cyclin dependent kinase 4 pseudogene 1)
- NKG7 (natural killer cell granule protein 7)
